Organism: Homo sapiens
Source: miEAA, miRPathDB GO Cellular component mature

microRNAs (6):
hsa-miR-29a-3p, hsa-miR-3191-5p, hsa-miR-378a-3p, hsa-miR-29b-3p, hsa-miR-1-3p, hsa-miR-297

microRNA set: platelet alpha granule
